Organism: Homo sapiens
Source: Human Phenotype Ontology gene annotations

Genes in whose patients this phenotype was looked for and not seen (1):
- EXOC3L2 (exocyst complex component 3 like 2): brain malformation renal syndrome (OMIM:620943, 0/1)

Further genes annotated to more specific terms (14):
- RTEL1 (regulator of telomere elongation helicase 1)
- RPA1 (replication protein A1)
- TINF2 (TERF1 interacting nuclear factor 2)
- TYMS (thymidylate synthetase)
- NHEJ1 (non-homologous end joining factor 1)
- TP53 (tumor protein p53)
- WRAP53 (WD repeat containing antisense to TP53)
- PARN (poly(A)-specific ribonuclease)
- TERT (telomerase reverse transcriptase)
- ZCCHC8 (zinc finger CCHC-type containing 8)
- NOP10 (NOP10 ribonucleoprotein)
- POT1 (protection of telomeres 1)
- ACD (ACD shelterin complex subunit and telomerase recruitment factor)
- MDM4 (MDM4 regulator of p53)

Phenotype: Abnormal telomere morphology
Identifier: HP:0031412
Parent terms: is a Abnormal chromosome morphology
Child terms with annotated genes: Short telomere length (14)
